Organism: Gallus gallus
Source: Gene Ontology annotations
Aspect: molecular function
Evidence codes: IEA electronic annotation

Genes annotated directly (1):
- PARK7 (Parkinsonism associated deglycase): enables, IEA

GO term: glyoxalase (glycolic acid-forming) activity
Catalysis of the reaction: glyoxal + H2O = glycolic acid. Catalysis occurs in the absence of a cofactor.
Identifier: GO:1990422
Parent terms: is a hydro-lyase activity
